BL2097 (NMI)
Homo sapiens, Harmonizome dataset NURSA Protein Complexes

Set type: protein complex
Association: protein-protein complex associations by identification of protein in complex recovered using IP-MS
Measurement: protein complex by immuno-precipitation followed by mass spectrometry

Genes (72):
- ACAD11 (acyl-CoA dehydrogenase family member 11)
- ACTG1 (actin gamma 1)
- ANAPC1 (anaphase promoting complex subunit 1)
- ANAPC10 (anaphase promoting complex subunit 10)
- ANAPC16 (anaphase promoting complex subunit 16)
- ANAPC2 (anaphase promoting complex subunit 2)
- ANAPC4 (anaphase promoting complex subunit 4)
- ANAPC5 (anaphase promoting complex subunit 5)
- ANAPC7 (anaphase promoting complex subunit 7)
- BUB1B (BUB1 mitotic checkpoint serine/threonine kinase B)
- CCT2 (chaperonin containing TCP1 subunit 2)
- CDC16 (cell division cycle 16)
- CDC23 (cell division cycle 23)
- CDC27 (cell division cycle 27)
- CKAP5 (cytoskeleton associated protein 5)
- CSE1L (chromosome segregation 1 like)
- DDX39A (DExD-box helicase 39A)
- DNAJA1 (DnaJ heat shock protein family (Hsp40) member A1)
- DNM2 (dynamin 2)
- EEF1A1 (eukaryotic translation elongation factor 1 alpha 1)
- EEF1A2 (eukaryotic translation elongation factor 1 alpha 2)
- EIF4A1 (eukaryotic translation initiation factor 4A1)
- EIF4A3 (eukaryotic translation initiation factor 4A3)
- FLII (FLII actin remodeling protein)
- GAPVD1 (GTPase activating protein and VPS9 domains 1)
- GMIP (GEM interacting protein)
- GTF2I (general transcription factor IIi)
- H2BC10 (H2B clustered histone 10)
- HDLBP (high density lipoprotein binding protein)
- HLTF (helicase like transcription factor)
- HNRNPK (heterogeneous nuclear ribonucleoprotein K)
- HSP90AB1 (heat shock protein 90 alpha family class B member 1)
- HSPA1B (heat shock protein family A (Hsp70) member 1B)
- HSPA2 (heat shock protein family A (Hsp70) member 2)
- HSPA5 (heat shock protein family A (Hsp70) member 5)
- HSPA6 (heat shock protein family A (Hsp70) member 6)
- HSPA8 (heat shock protein family A (Hsp70) member 8)
- HSPB1 (heat shock protein family B (small) member 1)
- IFI35 (interferon induced protein 35)
- LMNA (lamin A/C)
- LRRFIP1 (LRR binding FLII interacting protein 1)
- LRRFIP2 (LRR binding FLII interacting protein 2)
- MAD1L1 (mitotic arrest deficient 1 like 1)
- NDRG1 (N-myc downstream regulated 1)
- NMI (N-myc and STAT interactor)
- PABPC4 (poly(A) binding protein cytoplasmic 4)
- PCBP2 (poly(rC) binding protein 2)
- PDE3A (phosphodiesterase 3A)
- PFKP (phosphofructokinase, platelet)
- PHLPP2 (PH domain and leucine rich repeat protein phosphatase 2)
- RAVER1 (ribonucleoprotein, PTB binding 1)
- RFC4 (replication factor C subunit 4)
- RPL11 (ribosomal protein L11)
- RPL21 (ribosomal protein L21)
- RPL7A (ribosomal protein L7a)
- RPS14 (ribosomal protein S14)
- RRM2 (ribonucleotide reductase regulatory subunit M2)
- RUVBL1 (RuvB like AAA ATPase 1)
- RUVBL2 (RuvB like AAA ATPase 2)
- SMC3 (structural maintenance of chromosomes 3)
- TRIM28 (tripartite motif containing 28)
- TRIP13 (thyroid hormone receptor interactor 13)
- TTK (TTK protein kinase)
- TUBA1C (tubulin alpha 1c)
- TUBA3E (tubulin alpha 3e)
- TUBB (tubulin beta class I)
- TUBB2A (tubulin beta 2A class IIa)
- TUBB4B (tubulin beta 4B class IVb)
- TUBB6 (tubulin beta 6 class V)
- UBA52 (ubiquitin A-52 residue ribosomal protein fusion product 1)
- UBR5 (ubiquitin protein ligase E3 component n-recognin 5)
- VIM (vimentin)
